negative regulation of megakaryocyte differentiation
Xenopus tropicalis, Gene Ontology annotations

Any process that stops, prevents, or reduces the frequency, rate or extent of megakaryocyte differentiation.

Identifier: GO:0045653
Synonyms: down regulation of megakaryocyte differentiation; down-regulation of megakaryocyte differentiation; downregulation of megakaryocyte differentiation
Parent terms: is a negative regulation of myeloid cell differentiation; is a regulation of megakaryocyte differentiation
Regulates: negatively regulates megakaryocyte differentiation
Aspect: biological process
Evidence codes: ISS sequence or structural similarity

Genes annotated directly (1):
- prmt1 (protein arginine methyltransferase 1): acts upstream of or within, ISS
